Gene list: MED12
Species: Homo sapiens
Database: Enrichr library BioPlex 2017
Set type: proteins that physically interact with the named protein or belong to its complex
Resource: http://bioplex.hms.harvard.edu/

Genes (10):
CCNC CDC16 CDK19 CDK8 MED1 MED18 MED19 MED21 MED7 NCAPH2
